Organism: Mus musculus
Source: miEAA, NPInter mature

microRNAs (10):
- mmu-miR-134-5p
- mmu-miR-466k
- mmu-miR-466a-3p
- mmu-miR-466e-3p
- mmu-miR-466d-3p
- mmu-miR-466c-3p
- mmu-miR-1187
- mmu-miR-6240
- mmu-miR-466b-3p
- mmu-miR-378a-3p

microRNA set: 1600014C10Rik
